Esophagus - Mucosa Female 20-29
Homo sapiens, Enrichr library GTEx Tissues V8 2023

Set type: genes expressed above or below average in a tissue or tissue sample
Resource: https://gtexportal.org/home/

Up-regulated or higher (100):
TRIM16 GSTP1 ZDHHC13 PTK6 UGT1A7 TMPRSS4 SPRR3 EPGN ADGRF1 TGM3 ADH7 TMPRSS11D DYNAP S100A14 RAB10 EPHA1 PRSS22 PPL KRT78 TMPRSS11B TTC9 CSTA GBP6 SPRR2A C1orf116
CRABP2 FUT6 ECM1 GRHL3 C6orf132 LYPD2 ZNF185 A2ML1 TGM1 SERPINB2 ESPL1 PADI1 ENDOU TMEM40 PITX1 NAA20 MUC21 GJB2 SERPINB13 KLK10 SAMD9 FGFBP1 RNF223 SCEL TMPRSS11F
DSC2 KRT13 DEFB104B VSIG10L FUT3 TMPRSS11A SIM2 IL1A TXNDC17 SERPINB1 RAET1E IL36A ANXA1 ALDH3A1 PRSS27 OTOP3 KLK13 GDPD3 RABGGTA PAX9 CAPN14 TACSTD2 TMPRSS11E KRT4 EHF
TTC22 VPS4B NMU CLCA4 SPRR1A RAET1L RHCG CD24 EMP1 SPRR2D CAPN1 DEFB104A DSG3 IL1RN SPINK5 CSTB CYSRT1 RAB25 RAET1G CRNN TXN S100A2 S100A16 SMAGP MALL
